Mucolipidoses
Homo sapiens, DisGeNET, all sources

UMLS: C0026697
Class: Disease or Syndrome

Score 0.3 or more (2):
- NEU1 (neuraminidase 1)
- MCOLN1 (mucolipin TRP cation channel 1)

Score 0.1 to 0.3 (2):
GNPTAB, GNPTG

Score below 0.1, mostly text-mined (15):
- GLB1 (galactosidase beta 1)
- CTSA (cathepsin A)
- NEURL1 (neuralized E3 ubiquitin protein ligase 1)
- CHIT1 (chitinase 1)
- DHCR7 (7-dehydrocholesterol reductase)
- DPAGT1 (dolichyl-phosphate N-acetylglucosaminephosphotransferase 1)
- ERBB2 (erb-b2 receptor tyrosine kinase 2)
- ESA4 (esterase A4)
- FUCA2 (alpha-L-fucosidase 2)
- HPRT1 (hypoxanthine phosphoribosyltransferase 1)
- IDS (iduronate 2-sulfatase)
- IDUA (alpha-L-iduronidase)
- OGA (O-GlcNAcase)
- EGFL7 (EGF like domain multiple 7)
- NAGPA (N-acetylglucosamine-1-phosphodiester alpha-N-acetylglucosaminidase)
